# D-283MED

Organism: Homo sapiens
Source: Harmonizome dataset Sanger Dependency Map Cancer Cell Line Proteomics
Set type: cell line
Association: gene-cell line associations by differential expression of genes across cell lines
Measurement: protein expression by mass spectrometry

cell line derived from Other Solid Cancers Metastasis (Cell Model Passports, SIDM00888)

Higher abundance (98):
SMYD3, TES, GPHN, ISOC1, TBCD, VTN, RUVBL2, CCDC43, TPD52, RFC1, DCAF7, RNF2, PTPN13, TBCE, EDC3, SUMO2, CLNS1A, UCK2, ARL2, GLUL, PPAT, IGKV4-1, STAU2, ACBD6, PPP1CC,
DNPH1, ACLY, OTX2, KCTD12, CYB5A, IGF2BP1, TIGAR, CPNE3, MAPK15, ENAH, VRK1, PIP4K2A, SMC3, PECAM1, NUDT4, CEP78, CA4, CMSS1, NFIB, SDC2, NUDT9, DNMBP, CRABP2, TRIM65, RBM26,
SETD7, PRMT3, CCS, PYCR1, TLE3, HLTF, SAMD11, SSBP3, ESD, TRIP10, BLMH, IPO7, UBR5, PDCL, FKBP5, TTI2, BMI1, POU6F2, NECAB2, PQBP1, GLIPR2, HMGN3-AS1, LUC7L3, RBP7, GMPS,
ZCCHC3, SPATS2L, SCAF4, PRDX6, PCBP4, SNUPN, NUDCD1, WDR77, IPO5, TBCC, ABHD14B, INPP5F, WBP11, NME1, SDK2, RBBP4, TCEA3, LUC7L, CTBP2, POP1, ISYNA1, ZNHIT3, MCMBP

Lower abundance (97):
AAK1, ACOT13, AFF2, AFF4, APLP2, CANT1, CBLB, CCNH, CDC42EP1, CEP41, CIB1, COX4I1, COX5A, COX6A1, CPSF7, CSNK2A2, CTBS, CTIF, CTSZ, DBT, DNAH11, DOCK8, ELAVL3, EMC10, EPN2,
ESRRA, F11R, FUOM, GDA, GLMP, GNB2, GNB3, GPAA1, GPD1, GPRIN1, HK1, HTATIP2, IGSF3, ITK, ITPR3, KIAA1671, KIF13A, LGALS3, LUZP1, MAP4K4, MB21D2, MEF2A, MGAT1, MID1, NDUFB8,
NFKB2, NIBAN2, NMNAT1, NOA1, NOL4L, NOVA1, OAT, OGDH, OSBPL10, PARD3B, PCYT1A, PDPR, PIP4P1, PKLR, PRADC1, PRKD2, PRMT2IP, PSAP, PTPRA, PUM3, PXMP2, RCCD1, RNASEH1, RNF11, SCD,
SGPL1, SH3KBP1, SLAIN1, SLC30A1, SLIT1, SPTLC2, STMN3, STX7, TACC1, TAOK2, TMEM126A, TMF1, TNFRSF10B, TOLLIP, TRHDE, TRIAP1, TRMU, TUBB3, UBE2F, VMA12, VTI1A, ZBTB7B

Link: https://cellmodelpassports.sanger.ac.uk/passports/SIDM00888
